Organism: Mus musculus
Source: Alliance of Genome Resources curated wild-type expression (part 3 of 3)
Aspect: anatomical structure

Genes expressed here, continued:
- Prkca: (TS28, RNA in situ) PMID:15226823
- Prkci: (TS28, RNA in situ) PMID:15226823; (TS26, RNA in situ) PMID:15226823; 1 more
- Prkd3: (TS27, RNA in situ) PMID:15226823; (TS28, RNA in situ) PMID:15226823
- Prkdc: (TS26, RNA in situ) PMID:15226823; (TS28, RNA in situ) PMID:15226823; 1 more
- Prkra: (TS27, RNA in situ) PMID:15226823
- Prmt5: (TS28, RNA in situ) PMID:15226823; (TS27, RNA in situ) PMID:15226823; 1 more
- Prmt7: (TS28, RNA in situ) PMID:15226823; (TS27, RNA in situ) PMID:15226823; 1 more
- Prph2: (TS28, RNA in situ) PMID:15226823
- Prrc2b (proline-rich coiled-coil 2B): (TS28, RNA in situ) PMID:15226823; (TS27, RNA in situ) PMID:15226823
- Prrx1: (TS27, RNA in situ) PMID:15226823; (TS28, RNA in situ) PMID:15226823; 1 more
- Prss56: (TS28, RNA in situ) PMID:21397065
- Psap: (TS25, immunohistochemistry) PMID:15469878; (TS28, immunohistochemistry) PMID:15469878
- Psd3: (TS28, RNA in situ) PMID:15226823; (TS27, RNA in situ) PMID:15226823
- Psmd11: (TS27, RNA in situ) PMID:15226823; (TS28, RNA in situ) PMID:15226823
- Psmd2: (TS28, RNA in situ) PMID:15226823; (TS27, RNA in situ) PMID:15226823
- Ptk2: (TS28, RNA in situ) PMID:15226823
- Ptov1: (TS28, RNA in situ) PMID:15226823; (TS26, RNA in situ) PMID:15226823; 1 more
- Ptp4a1: (TS26, RNA in situ) PMID:15226823; (TS27, RNA in situ) PMID:15226823
- Ptp4a3: (TS28, RNA in situ) PMID:15226823; (TS26, RNA in situ) PMID:15226823; 1 more
- Ptpn11: (TS28, immunohistochemistry) PMID:21576358
- Ptpn12: (TS28, RNA in situ) PMID:15226823
- Ptprk: (TS26, RNA in situ) PMID:9510027
- Ptprr: (TS27, RNA in situ) PMID:15226823; (TS28, RNA in situ) PMID:15226823; 1 more
- Ptprs: (TS28, RNA in situ) PMID:15226823; (TS27, RNA in situ) PMID:15226823
- Pum1: (TS26, RNA in situ) PMID:15226823; (TS28, RNA in situ) PMID:15226823; 1 more
- Pvalb: (TS26, immunohistochemistry) PMID:12619134
- Pwp1: (TS27, RNA in situ) PMID:15226823; (TS28, RNA in situ) PMID:15226823; 1 more
- Pygm: (TS28, RNA in situ) PMID:16110338
- Rab11fip3: (TS28, RNA in situ) PMID:17089410; (TS27, RNA in situ) PMID:17089410
- Rab11fip4: (TS27, RNA in situ) PMID:17089410; (TS28, RNA in situ) PMID:17089410
- Rab24: (TS28, RNA in situ) PMID:15226823; (TS27, RNA in situ) PMID:15226823
- Rab3gap1: (TS28, RNA in situ) PMID:15226823; (TS27, RNA in situ) PMID:15226823; 1 more
- Rabgap1l: (TS28, RNA in situ) PMID:15226823; (TS27, RNA in situ) PMID:15226823
- Rabgef1: (TS27, RNA in situ) PMID:15226823; (TS28, RNA in situ) PMID:15226823
- Racgap1: (TS27, RNA in situ) PMID:15226823; (TS26, RNA in situ) PMID:15226823; 1 more
- Rad23b: (TS28, RNA in situ) PMID:15226823; (TS27, RNA in situ) PMID:15226823
- Rad9a: (TS24, RNA in situ) PMID:31609468; (TS27, RNA in situ) PMID:31609468; 1 more
- Ralgds (ral guanine nucleotide dissociation stimulator): (TS28, RNA in situ) PMID:15226823; (TS27, RNA in situ) PMID:15226823
- Ranbp2: (TS28, immunohistochemistry) PMID:31427429
- Rangrf: (TS27, RNA in situ) PMID:15226823; (TS28, RNA in situ) PMID:15226823
- Rap1gds1 (RAP1, GTP-GDP dissociation stimulator 1): (TS28, RNA in situ) PMID:15226823; (TS27, RNA in situ) PMID:15226823
- Rapgef5: (TS24, RNA in situ) PMID:31163262
- Rasa3: (TS28, RNA in situ) PMID:15226823; (TS26, RNA in situ) PMID:15226823; 1 more
- Rasl10b: (TS28, RNA in situ) PMID:15226823; (TS26, RNA in situ) PMID:15226823; 1 more
- Rax: (TS28, immunohistochemistry) PMID:25986607; (TS28, RNA in situ) PMID:15226823; 5 more
- Rb1: (TS28, immunohistochemistry) PMID:15939381; (TS28, RNA in situ) PMID:15939381
- Rbbp4: (TS27, RNA in situ) PMID:15226823; (TS28, RNA in situ) PMID:15226823
- Rbm15: (TS27, RNA in situ) PMID:16033648
- Rbm39: (TS27, RNA in situ) PMID:15226823; (TS28, RNA in situ) PMID:15226823
- Rbp3: (TS28, RNA in situ) PMID:15226823; (TS28, RNA in situ) PMID:16110338; 2 more
- Rbpj: (TS28, RNA in situ) PMID:15226823; (TS26, RNA in situ) PMID:15226823; 1 more
- Rbpms: (TS28, RNA in situ) PMID:15226823; (TS26, RNA in situ) PMID:15226823; 1 more
- Rbsn: (TS28, RNA in situ) PMID:15226823
- Rcor2: (TS27, RNA in situ) PMID:15226823; (TS28, RNA in situ) PMID:15226823; 1 more
- Rcvrn: (TS28, immunohistochemistry) PMID:21576358; (TS27, immunohistochemistry) PMID:28288836; 1 more
- Rd3: (TS27, RNA in situ) PMID:15226823; (TS28, RNA in situ) PMID:15226823
- Rdh12: (TS28, RNA in situ) PMID:15226823
- Reep6 (receptor accessory protein 6): (TS28, RNA in situ) PMID:15226823
- Rere: (TS28, immunohistochemistry) PMID:33742727
- Rest: (TS27, RNA in situ) PMID:19449303
- Rfc1: (TS27, RNA in situ) PMID:15226823; (TS26, RNA in situ) PMID:15226823; 1 more
- Rfc3: (TS27, RNA in situ) PMID:15226823; (TS28, RNA in situ) PMID:15226823
- Rffl: (TS27, RNA in situ) PMID:15226823; (TS28, RNA in situ) PMID:15226823
- Rfng: (TS27, RNA in situ) PMID:15226823; (TS28, RNA in situ) PMID:15226823; 1 more
- Rfx1: (TS28, RNA in situ) PMID:15226823; (TS27, RNA in situ) PMID:15226823
- Rfx7: (TS28, RNA in situ) PMID:15496829
- Rgma: (TS28, RNA in situ) PMID:17942375
- Rgmb: (TS28, RNA in situ) PMID:17942375
- Rgs16: (TS26, RNA in situ) PMID:15226823; (TS27, RNA in situ) PMID:15226823; 1 more
- Rgs9: (TS28, RNA in situ) PMID:15226823; (TS28, RNA in situ) PMID:16110338
- Rgs9bp: (TS28, RNA in situ) PMID:15226823; (TS27, RNA in situ) PMID:15226823
- Rhbdd2: (TS28, RNA in situ) PMID:23386608; (TS28, immunohistochemistry) PMID:23386608
- Rho (rhodopsin): (TS28, RT-PCR) PMID:20713727; (TS28, RNA in situ) PMID:19805139; 9 more
- Rhot2: (TS28, RNA in situ) PMID:15226823; (TS27, RNA in situ) PMID:15226823
- Rhpn1 (rhophilin, Rho GTPase binding protein 1): (TS28, RNA in situ) PMID:15226823
- Riok2: (TS27, RNA in situ) PMID:15226823; (TS28, RNA in situ) PMID:15226823; 1 more
- Rit2: (TS28, immunohistochemistry) PMID:23805044
- Rlbp1: (TS27, RNA in situ) PMID:19449303
- Rlim: (TS28, RNA in situ) PMID:29650591
- Rmdn3: (TS26, immunohistochemistry) PMID:18084773; (TS28, immunohistochemistry) PMID:18084773; 1 more
- Rnaseh2c (ribonuclease H2, subunit C): (TS27, RNA in situ) PMID:15226823; (TS28, RNA in situ) PMID:15226823; 1 more
- Rnasek: (TS27, RNA in situ) PMID:15226823; (TS26, RNA in situ) PMID:15226823; 1 more
- Rnasel (ribonuclease L (2', 5'-oligoisoadenylate synthetase-dependent)): (TS27, RNA in situ) PMID:15226823; (TS28, RNA in situ) PMID:15226823; 1 more
- Rnf167: (TS28, RNA in situ) PMID:15226823; (TS27, RNA in situ) PMID:15226823
- Rnf169: (TS28, RNA in situ) PMID:15226823
- Rnf187: (TS28, RNA in situ) PMID:15226823; (TS26, RNA in situ) PMID:15226823; 1 more
- Rnf20: (TS27, RNA in situ) PMID:15226823; (TS28, RNA in situ) PMID:15226823; 1 more
- Rnf38: (TS28, knock-in reporter) PMID:31609468; (TS28, RNA in situ) PMID:31609468; 2 more
- Rnu11: (TS28, RNA in situ) PMID:25492806
- Rnu12: (TS28, RNA in situ) PMID:25492806
- Rnu4atac: (TS28, RNA in situ) PMID:25492806
- Rnu6atac: (TS28, RNA in situ) PMID:25492806
- Robo3: (TS28, RNA in situ) PMID:15226823; (TS26, RNA in situ) PMID:15226823; 1 more
- Robo4: (TS28, RNA in situ) PMID:15226823; (TS26, RNA in situ) PMID:15226823; 1 more
- Rora: (TS28, immunohistochemistry) PMID:19014374
- Rorb: (TS27, RNA in situ) PMID:15226823; (TS27, RNA in situ) PMID:28288836; 3 more
- Rp1l1: (TS28, RNA in situ) PMID:15226823; (TS27, RNA in situ) PMID:15226823
- Rpgrip1: (TS28, RNA in situ) PMID:16110338; (TS28, RNA in situ) PMID:15226823
- Rpl14: (TS27, RNA in situ) PMID:15226823; (TS26, RNA in situ) PMID:15226823
- Rpl15: (TS26, RNA in situ) PMID:15226823; (TS27, RNA in situ) PMID:15226823; 1 more
- Rpl7l1: (TS27, RNA in situ) PMID:31609468; (TS28, RNA in situ) PMID:31609468; 2 more
- Rplp2: (TS27, RNA in situ) PMID:15226823; (TS28, RNA in situ) PMID:15226823
- Rps2: (TS28, RNA in situ) PMID:16110338
- Rps6kb1: (TS28, RNA in situ) PMID:15226823; (TS26, RNA in situ) PMID:15226823; 1 more
- Rpsa: (TS28, RNA in situ) PMID:15226823; (TS27, RNA in situ) PMID:15226823
- Rraga: (TS26, RNA in situ) PMID:15226823; (TS27, RNA in situ) PMID:15226823
- Rtbdn: (TS28, RNA in situ) PMID:15226823; (TS27, RNA in situ) PMID:15226823
- Rtf1: (TS27, RNA in situ) PMID:15226823; (TS28, RNA in situ) PMID:15226823; 1 more
- Rtn1: (TS28, RNA in situ) PMID:15226823
- Rufy3: (TS28, RNA in situ) PMID:15226823; (TS27, RNA in situ) PMID:15226823
- Rundc3a (RUN domain containing 3A): (TS27, RNA in situ) PMID:31609468; (TS24, RNA in situ) PMID:31609468; 1 more
- Rxrb: (TS27, RNA in situ) PMID:15226823; (TS28, RNA in situ) PMID:15226823
- Rxrg: (TS28, RNA in situ) PMID:28288836; (TS28, RNA in situ) PMID:16110338; 1 more
- S1pr3: (TS27, RNA in situ) PMID:31609468; (TS24, RNA in situ) PMID:31609468; 1 more
- Safb: (TS27, RNA in situ) PMID:16033648
- Sag: (TS28, RNA in situ) PMID:15226823; (TS28, RNA in situ) PMID:16110338; 1 more
- Sall2: (TS28, RNA in situ) PMID:15226823; (TS26, RNA in situ) PMID:15226823; 1 more
- Sall3: (TS28, RNA in situ) PMID:15226823; (TS28, RNA in situ) PMID:28288836; 3 more
- Samd11: (TS28, RNA in situ) PMID:16539743; (TS26, RNA in situ) PMID:16539743
- Samd14: (TS27, RNA in situ) PMID:15226823; (TS28, RNA in situ) PMID:15226823
- Samd7: (TS28, RNA in situ) PMID:15226823; (TS27, RNA in situ) PMID:15226823
- Sar1a: (TS27, RNA in situ) PMID:15226823; (TS28, RNA in situ) PMID:15226823
- Sarnp: (TS28, RNA in situ) PMID:15226823
- Sat1: (TS26, RNA in situ) PMID:15226823; (TS27, RNA in situ) PMID:15226823
- Satb1: (TS28, RNA in situ) PMID:15226823; (TS27, RNA in situ) PMID:15226823
- Saxo6: (TS27, RNA in situ) PMID:15226823; (TS28, RNA in situ) PMID:15226823
- Scamp1: (TS28, RNA in situ) PMID:15226823; (TS27, RNA in situ) PMID:15226823; 1 more
- Scamp5: (TS28, RNA in situ) PMID:15226823
- Scand1: (TS26, RNA in situ) PMID:15226823; (TS28, RNA in situ) PMID:15226823; 1 more
- Scaper: (TS28, immunohistochemistry) PMID:28794130
- Scarb2: (TS26, RNA in situ) PMID:15226823; (TS27, RNA in situ) PMID:15226823; 1 more
- Scp2: (TS28, RNA in situ) PMID:15226823; (TS27, RNA in situ) PMID:15226823
- Scyl3 (SCY1-like 3 (S. cerevisiae)): (TS27, RNA in situ) PMID:15226823; (TS28, RNA in situ) PMID:15226823; 1 more
- Sdk2: (TS27, RNA in situ) PMID:19449303
- Secisbp2: (TS28, RNA in situ) PMID:15226823; (TS27, RNA in situ) PMID:15226823
- Sem1: (TS28, RNA in situ) PMID:15226823; (TS27, RNA in situ) PMID:15226823
- Sema3f: (TS26, RNA in situ) PMID:15226823; (TS27, RNA in situ) PMID:15226823; 1 more
- Sema6c: (TS28, knock-in reporter)
- Sephs1: (TS27, RNA in situ) PMID:15226823; (TS26, RNA in situ) PMID:15226823; 1 more
- Septin4: (TS27, RNA in situ) PMID:15226823; (TS28, RNA in situ) PMID:15226823
- Septin5: (TS27, RNA in situ) PMID:15226823; (TS26, RNA in situ) PMID:15226823; 1 more
- Serinc5: (TS27, RNA in situ) PMID:15226823; (TS28, RNA in situ) PMID:15226823
- Serpini1: (TS26, RNA in situ) PMID:15226823; (TS28, RNA in situ) PMID:15226823; 1 more
- Set: (TS26, RNA in situ) PMID:15226823; (TS28, RNA in situ) PMID:15226823; 1 more
- Setd6: (TS26, RNA in situ) PMID:15226823; (TS27, RNA in situ) PMID:15226823; 1 more
- Sez6: (TS26, RNA in situ) PMID:15226823; (TS28, RNA in situ) PMID:15226823; 1 more
- Sez6l2: (TS27, RNA in situ) PMID:15226823; (TS28, RNA in situ) PMID:15226823; 1 more
- Sfrp2: (TS26, RNA in situ) PMID:15226823; (TS27, RNA in situ) PMID:15226823
- Sgk1: (TS28, RNA in situ) PMID:15226823
- Shisal1: (TS28, RNA in situ) PMID:15226823; (TS26, RNA in situ) PMID:15226823; 1 more
- Sirpa: (TS27, RNA in situ) PMID:31609468; (TS28, RNA in situ) PMID:31609468; 1 more
- Six3: (TS27, RNA in situ) PMID:15226823; (TS28, RNA in situ) PMID:15226823; 1 more
- Six3os1: (TS27, RNA in situ) PMID:21936910; (TS27, RNA in situ) PMID:15226823; 2 more
- Six6: (TS28, RNA in situ) PMID:15226823; (TS27, RNA in situ) PMID:15226823; 1 more
- Skic8: (TS26, RNA in situ) PMID:15226823; (TS27, RNA in situ) PMID:15226823; 1 more
- Skp2: (TS28, RNA in situ) PMID:15226823; (TS27, RNA in situ) PMID:15226823; 1 more
- Slc16a1: (TS28, RNA in situ) PMID:15226823; (TS28, immunohistochemistry) PMID:15037112
- Slc17a7: (TS28, RNA in situ) PMID:15226823
- Slc1a7 (solute carrier family 1 (glutamate transporter), member 7): (TS27, RNA in situ) PMID:15226823; (TS28, RNA in situ) PMID:15226823
- Slc24a1: (TS28, RNA in situ) PMID:15226823
- Slc25a19: (TS28, RNA in situ) PMID:15226823
- Slc25a33: (TS28, RNA in situ) PMID:15226823; (TS26, RNA in situ) PMID:15226823; 1 more
- Slc25a37 (solute carrier family 25, member 37): (TS27, RNA in situ) PMID:15226823; (TS28, RNA in situ) PMID:15226823
- Slc25a44: (TS28, RNA in situ) PMID:15226823; (TS27, RNA in situ) PMID:15226823; 1 more
- Slc25a5 (solute carrier family 25 (mitochondrial carrier, adenine nucleotide translocator), member 5): (TS27, RNA in situ) PMID:15226823; (TS26, RNA in situ) PMID:15226823; 1 more
- Slc31a2: (TS27, RNA in situ) PMID:15226823; (TS28, RNA in situ) PMID:15226823
- Slc35b2: (TS28, RNA in situ) PMID:15226823; (TS27, RNA in situ) PMID:15226823; 1 more
- Slc35f5: (TS28, RNA in situ) PMID:15226823; (TS26, RNA in situ) PMID:15226823; 1 more
- Slc38a3: (TS28, RNA in situ) PMID:15226823; (TS26, RNA in situ) PMID:15226823; 1 more
- Slc6a1: (TS26, RNA in situ) PMID:15226823; (TS27, RNA in situ) PMID:15226823
- Slc6a11: (TS26, RNA in situ) PMID:15226823; (TS28, RNA in situ) PMID:15226823; 1 more
- Slc6a15: (TS26, RNA in situ) PMID:15226823; (TS28, RNA in situ) PMID:15226823; 1 more
- Slc6a6: (TS28, RNA in situ) PMID:15226823; (TS27, RNA in situ) PMID:15226823
- Slc6a9 (solute carrier family 6 (neurotransmitter transporter, glycine), member 9): (TS27, RNA in situ) PMID:15226823; (TS28, RNA in situ) PMID:15226823
- Slc7a11: (TS28, immunohistochemistry) PMID:31396687
- Slco4a1: (TS28, RNA in situ) PMID:15226823; (TS27, RNA in situ) PMID:15226823
- Slit1: (TS28, RNA in situ) PMID:15226823; (TS26, RNA in situ) PMID:15226823; 1 more
- Slit2: (TS26, RNA in situ) PMID:15226823; (TS27, RNA in situ) PMID:15226823; 1 more
- Slit3: (TS28, RNA in situ) PMID:15226823; (TS26, RNA in situ) PMID:15226823; 1 more
- Slu7: (TS28, RNA in situ) PMID:17804646
- Smad1: (TS27, RNA in situ) PMID:15226823; (TS28, RNA in situ) PMID:15226823
- Smarcad1: (TS26, knock-in reporter) PMID:1489724; (TS26, RNA in situ) PMID:1489724
- Smarcd1: (TS26, RNA in situ) PMID:15226823; (TS28, RNA in situ) PMID:15226823; 1 more
- Smc6: (TS28, RNA in situ) PMID:15226823
- Smim40: (TS26, RNA in situ) PMID:15226823; (TS27, RNA in situ) PMID:15226823; 1 more
- Smn1: (TS28, RNA in situ) PMID:15226823; (TS27, RNA in situ) PMID:15226823; 1 more
- Smu1: (TS28, RNA in situ) PMID:15226823; (TS27, RNA in situ) PMID:15226823
- Smug1: (TS27, RNA in situ) PMID:15226823; (TS28, RNA in situ) PMID:15226823; 2 more
- Snap25: (TS26, RNA in situ) PMID:15226823; (TS27, RNA in situ) PMID:15226823
- Snhg1: (TS28, RNA in situ) PMID:15226823; (TS27, RNA in situ) PMID:15226823
- Snhg11: (TS28, RNA in situ) PMID:15226823
- Snhg8: (TS27, RNA in situ) PMID:15226823; (TS28, RNA in situ) PMID:15226823
- Snrk: (TS28, RNA in situ) PMID:15226823; (TS27, RNA in situ) PMID:15226823
- Sorcs2: (TS28, RNA in situ) PMID:15226823; (TS27, RNA in situ) PMID:15226823; 1 more
- Sox11: (TS27, RNA in situ) PMID:15226823; (TS28, RNA in situ) PMID:15226823
- Sox2: (TS27, RNA in situ) PMID:15226823; (TS28, RNA in situ) PMID:15226823; 1 more
- Sox4: (TS27, RNA in situ) PMID:15226823; (TS26, RNA in situ) PMID:15226823; 1 more
- Sparc: (TS27, RNA in situ) PMID:15226823; (TS28, RNA in situ) PMID:15226823
- Spata7: (TS26, RNA in situ) PMID:15226823; (TS28, RNA in situ) PMID:15226823; 1 more
- Spc25: (TS28, RNA in situ) PMID:15226823; (TS27, RNA in situ) PMID:15226823; 1 more
- Spg7: (TS28, RNA in situ) PMID:15226823
- Sphkap: (TS27, RNA in situ) PMID:15226823; (TS28, RNA in situ) PMID:15226823
- Spns1: (TS28, RNA in situ) PMID:15226823
- Spry1: (TS27, RNA in situ) PMID:15226823; (TS28, RNA in situ) PMID:15226823; 1 more
- Src: (TS26, RNA in situ) PMID:15226823; (TS28, RNA in situ) PMID:15226823; 1 more
- Srebf2: (TS26, RNA in situ) PMID:15226823
- Srgap3: (TS26, RNA in situ) PMID:15226823; (TS27, RNA in situ) PMID:15226823
- Srpk2: (TS26, RNA in situ) PMID:15226823; (TS27, RNA in situ) PMID:15226823; 1 more
- Srsf2: (TS28, immunohistochemistry) PMID:16427813
- Ssbp4: (TS28, RNA in situ) PMID:15226823; (TS28, RNA in situ) PMID:16110338
- Stab1: (TS28, RNA in situ) PMID:15226823; (TS27, RNA in situ) PMID:15226823; 1 more
- Stard10 (StAR related lipid transfer domain containing 10): (TS28, RNA in situ) PMID:15226823; (TS27, RNA in situ) PMID:15226823
- Stard7: (TS27, RNA in situ) PMID:15226823; (TS28, RNA in situ) PMID:15226823
- Stat3: (TS27, RNA in situ) PMID:15226823; (TS28, RNA in situ) PMID:15226823
- Stk16 (serine/threonine kinase 16): (TS28, RNA in situ) PMID:15226823
- Stk35: (TS28, RNA in situ) PMID:15226823
- Stmn1: (TS26, RNA in situ) PMID:15226823; (TS27, RNA in situ) PMID:15226823
- Stx1a: (TS26, immunohistochemistry) PMID:12619134; (TS28, immunohistochemistry) PMID:23932931; 2 more
- Stx1b: (TS26, immunohistochemistry) PMID:12619134
- Stx3: (TS28, RNA in situ) PMID:15226823
- Stxbp1: (TS28, RNA in situ) PMID:15226823; (TS27, RNA in situ) PMID:15226823; 1 more
- Susd3: (TS28, RNA in situ) PMID:15226823; (TS27, RNA in situ) PMID:15226823
- Suz12: (TS27, RNA in situ) PMID:15226823; (TS28, RNA in situ) PMID:15226823
- Sv2b: (TS27, RNA in situ) PMID:15226823; (TS28, RNA in situ) PMID:15226823
- Synj2bp: (TS27, RNA in situ) PMID:15226823; (TS26, RNA in situ) PMID:15226823; 1 more
- Syt1 (synaptotagmin I): (TS27, RNA in situ) PMID:15226823; (TS28, RNA in situ) PMID:15226823
- Tac1: (TS26, RNA in situ) PMID:15226823; (TS28, RNA in situ) PMID:15226823; 1 more
- Tacc2: (TS26, RNA in situ) PMID:15226823; (TS28, RNA in situ) PMID:15226823; 1 more
- Taf6: (TS28, RNA in situ) PMID:31609468; (TS24, RNA in situ) PMID:31609468; 2 more
- Taok2 (TAO kinase 2): (TS26, RNA in situ) PMID:15226823; (TS27, RNA in situ) PMID:15226823; 1 more
- Tapbp: (TS28, RNA in situ) PMID:15226823
- Tapt1: (TS28, RNA in situ) PMID:15226823; (TS27, RNA in situ) PMID:15226823
- Tax1bp1: (TS28, RNA in situ) PMID:15226823
- Tbc1d1: (TS28, RNA in situ) PMID:15226823
- Tbccd1 (TBCC domain containing 1): (TS27, RNA in situ) PMID:31609468; (TS28, RNA in situ) PMID:31609468; 1 more
- Tbp: (TS28, RNA in situ) PMID:15226823
- Tbx2 (T-box 2): (TS28, RNA in situ) PMID:15226823; (TS27, RNA in situ) PMID:15226823; 1 more
- Tcf12: (TS27, RNA in situ) PMID:15226823; (TS28, RNA in situ) PMID:15226823
- Tcf15: (TS28, RNA in situ) PMID:15226823
- Tcf3: (TS28, RNA in situ) PMID:15226823; (TS27, RNA in situ) PMID:15226823; 1 more
- Tcf7: (TS27, RNA in situ) PMID:15226823; (TS28, RNA in situ) PMID:15226823
- Tcf7l1: (TS27, RNA in situ) PMID:19449303
- Tcn2: (TS27, RNA in situ) PMID:19449303
- Tcta: (TS28, RNA in situ) PMID:16110338
- Tdrd7: (TS28, RNA in situ) PMID:15226823
- Tektip1: (TS28, RNA in situ) PMID:15226823; (TS27, RNA in situ) PMID:15226823
- Tfdp1: (TS28, RNA in situ) PMID:15226823
- Tgfa: (TS27, RNA in situ) PMID:15226823; (TS26, RNA in situ) PMID:15226823; 1 more
- Tgfb2: (TS27, RNA in situ) PMID:19449303
- Th (tyrosine hydroxylase): (TS26, immunohistochemistry) PMID:12619134
- Thap4: (TS26, RNA in situ) PMID:15226823; (TS28, RNA in situ) PMID:15226823; 1 more
- Thrap3: (TS28, RNA in situ) PMID:15226823
- Thrb: (TS28, RNA in situ) PMID:16110338; (TS27, immunohistochemistry) PMID:19282790; 2 more
- Tia1: (TS27, RNA in situ) PMID:15226823; (TS26, RNA in situ) PMID:15226823; 1 more
- Timp3 (tissue inhibitor of metalloproteinase 3): (TS27, RNA in situ) PMID:15226823; (TS28, RNA in situ) PMID:15226823
- Tlcd2: (TS28, RNA in situ) PMID:15226823
- Tlcd3b: (TS27, RNA in situ) PMID:15226823; (TS28, RNA in situ) PMID:15226823; 1 more
- Tlcd5: (TS28, RNA in situ) PMID:15226823; (TS27, RNA in situ) PMID:15226823; 1 more
- Tm9sf3: (TS28, immunohistochemistry) PMID:38719197
- Tma7: (TS27, RNA in situ) PMID:15226823; (TS28, RNA in situ) PMID:15226823
- Tmem106c: (TS27, RNA in situ) PMID:15226823; (TS28, RNA in situ) PMID:15226823
- Tmem222: (TS27, RNA in situ) PMID:15226823; (TS28, RNA in situ) PMID:15226823
- Tmem243: (TS27, RNA in situ) PMID:15226823; (TS28, RNA in situ) PMID:15226823
- Tmem35a: (TS28, RNA in situ) PMID:15226823
- Tmem59: (TS28, RNA in situ) PMID:15226823
- Tmem59l: (TS27, RNA in situ) PMID:15226823
- Tmem64: (TS26, RNA in situ) PMID:15226823; (TS28, RNA in situ) PMID:15226823; 1 more
- Tmem86a: (TS28, RNA in situ) PMID:15226823; (TS26, RNA in situ) PMID:15226823; 1 more
- Tmem94: (TS27, RNA in situ) PMID:15226823; (TS28, RNA in situ) PMID:15226823
- Tmpo: (TS28, RNA in situ) PMID:15226823; (TS26, RNA in situ) PMID:15226823; 1 more
- Tmub2: (TS27, RNA in situ) PMID:15226823; (TS28, RNA in situ) PMID:15226823
- Tmx3: (TS28, RNA in situ) PMID:20485507
- Tnfaip3: (TS26, RNA in situ) PMID:15226823; (TS28, RNA in situ) PMID:15226823; 1 more
- Tnfsf13: (TS28, RNA in situ) PMID:15226823
- Tnks2 (tankyrase, TRF1-interacting ankyrin-related ADP-ribose polymerase 2): (TS28, RNA in situ) PMID:15226823
- Tonsl: (TS27, RNA in situ) PMID:15226823; (TS26, RNA in situ) PMID:15226823; 1 more
- Tor1aip2: (TS28, RNA in situ) PMID:15226823; (TS27, RNA in situ) PMID:15226823
- Tox2: (TS28, RNA in situ) PMID:15226823; (TS28, RNA in situ) PMID:15496829; 2 more
- Tpd52: (TS27, RNA in situ) PMID:15226823; (TS28, RNA in situ) PMID:15226823; 1 more
- Tpm2: (TS26, RNA in situ) PMID:15226823; (TS27, RNA in situ) PMID:15226823; 1 more
- Tra2a: (TS26, RNA in situ) PMID:15226823; (TS27, RNA in situ) PMID:15226823; 1 more
- Tra2b: (TS28, immunohistochemistry) PMID:23932931
- Traf3ip3 (TRAF3 interacting protein 3): (TS27, RNA in situ) PMID:15226823; (TS28, RNA in situ) PMID:15226823
- Trafd1: (TS27, RNA in situ) PMID:15226823; (TS28, RNA in situ) PMID:15226823; 1 more
- Traip: (TS28, RNA in situ) PMID:15226823
- Trak2 (trafficking protein, kinesin binding 2): (TS26, RNA in situ) PMID:15226823; (TS27, RNA in situ) PMID:15226823; 1 more
- Trappc1: (TS27, RNA in situ) PMID:15226823; (TS26, RNA in situ) PMID:15226823
- Trim24: (TS28, RNA in situ) PMID:15226823
- Trim35: (TS27, RNA in situ) PMID:15226823; (TS28, RNA in situ) PMID:15226823; 1 more
- Trip4: (TS26, RNA in situ) PMID:15226823; (TS28, RNA in situ) PMID:15226823; 1 more
- Trnp1: (TS28, RNA in situ) PMID:15226823
- Trp53i11: (TS28, RNA in situ) PMID:15226823; (TS27, RNA in situ) PMID:15226823
- Trp53rkb: (TS28, RNA in situ) PMID:15226823
- Trpm1: (TS28, RT-PCR) PMID:19933188
- Trpm3: (TS26, RNA in situ) PMID:15226823; (TS28, RNA in situ) PMID:15226823; 2 more
- Tsc1: (TS27, RNA in situ) PMID:15226823; (TS28, RNA in situ) PMID:15226823
- Tsen54: (TS27, RNA in situ) PMID:15226823; (TS26, RNA in situ) PMID:15226823; 1 more
- Tsix: (TS27, RNA in situ) PMID:15226823; (TS28, RNA in situ) PMID:15226823; 1 more
- Tspan1: (TS28, RNA in situ) PMID:15226823; (TS27, RNA in situ) PMID:15226823
- Tspan14: (TS27, RNA in situ) PMID:15226823; (TS28, RNA in situ) PMID:15226823; 1 more
- Ttc7b: (TS27, RNA in situ) PMID:15226823; (TS28, RNA in situ) PMID:15226823
- Ttc9b: (TS28, RNA in situ) PMID:15226823; (TS26, RNA in situ) PMID:15226823; 1 more
- Ttyh1: (TS28, RNA in situ) PMID:15226823; (TS27, RNA in situ) PMID:15226823; 1 more
- Ttyh2: (TS27, RNA in situ) PMID:15226823; (TS28, RNA in situ) PMID:15226823; 1 more
- Tuba1b: (TS28, RNA in situ) PMID:15226823
- Tuba4a: (TS27, RNA in situ) PMID:15226823
- Tubb5: (TS27, RNA in situ) PMID:15226823; (TS26, RNA in situ) PMID:15226823
- Twf1: (TS28, RNA in situ) PMID:15226823
- Twsg1: (TS27, RNA in situ) PMID:15226823; (TS26, RNA in situ) PMID:15226823; 1 more
- Ubald1: (TS26, RNA in situ) PMID:15226823; (TS28, RNA in situ) PMID:15226823; 1 more
- Ubash3b: (TS26, RNA in situ) PMID:15226823; (TS28, RNA in situ) PMID:15226823; 1 more
- Ube2k: (TS27, RNA in situ) PMID:15226823
- Ubn2: (TS28, RNA in situ) PMID:15226823; (TS26, RNA in situ) PMID:15226823; 1 more
- Uckl1: (TS27, RNA in situ) PMID:15226823; (TS28, RNA in situ) PMID:15226823
- Ulk1 (unc-51 like kinase 1): (TS27, RNA in situ) PMID:15226823; (TS26, RNA in situ) PMID:15226823
- Unc119: (TS27, RNA in situ) PMID:15226823; (TS26, RNA in situ) PMID:15226823; 1 more
- Unc5c: (TS28, RNA in situ) PMID:15226823; (TS27, RNA in situ) PMID:15226823; 1 more
- Unk: (TS27, RNA in situ) PMID:15226823; (TS28, RNA in situ) PMID:15226823
- Usf2: (TS26, RNA in situ) PMID:15226823; (TS27, RNA in situ) PMID:15226823; 1 more
- Usp1: (TS27, RNA in situ) PMID:15226823; (TS28, RNA in situ) PMID:15226823
- Usp12: (TS28, RNA in situ) PMID:15226823; (TS27, RNA in situ) PMID:15226823
- Usp2: (TS28, RNA in situ) PMID:15226823
- Usp22: (TS28, RNA in situ) PMID:15226823; (TS27, RNA in situ) PMID:15226823
- Usp33: (TS27, RNA in situ) PMID:15226823; (TS28, RNA in situ) PMID:15226823
- Usp9x: (TS26, immunohistochemistry) PMID:10704870
- Utp20: (TS27, RNA in situ) PMID:15226823; (TS28, RNA in situ) PMID:15226823; 1 more
- Uxt: (TS28, RNA in situ) PMID:15226823; (TS27, RNA in situ) PMID:15226823; 1 more
- Vash1: (TS26, RNA in situ) PMID:15226823; (TS28, RNA in situ) PMID:15226823; 1 more
- Vax2: (TS24, RNA in situ) PMID:10421837; (TS27, RNA in situ) PMID:10421837
- Vax2os: (TS28, RNA in situ) PMID:22128341
- Vipas39: (TS26, RNA in situ) PMID:15226823; (TS27, RNA in situ) PMID:15226823; 1 more
- Vopp1: (TS28, RNA in situ) PMID:15226823; (TS27, RNA in situ) PMID:15226823; 1 more
- Vps37b: (TS26, RNA in situ) PMID:15226823; (TS27, RNA in situ) PMID:15226823; 1 more
- Vsx2: (TS27, RNA in situ) PMID:15226823; (TS24, immunohistochemistry) PMID:31609468; 5 more
- Vtn: (TS28, RNA in situ) PMID:15226823
- Washc2: (TS27, RNA in situ) PMID:15226823; (TS26, RNA in situ) PMID:15226823; 1 more
- Wdfy3: (TS27, RNA in situ) PMID:15226823; (TS28, RNA in situ) PMID:15226823
- Wdr6: (TS27, RNA in situ) PMID:15226823; (TS28, RNA in situ) PMID:15226823
- Wdr83os: (TS27, RNA in situ) PMID:15226823; (TS28, RNA in situ) PMID:15226823
- Wipi1: (TS28, RNA in situ) PMID:15226823; (TS26, RNA in situ) PMID:15226823; 1 more
- Wnt10a: (TS28, RNA in situ) PMID:15226823; (TS27, RNA in situ) PMID:15226823; 1 more
- Wnt11: (TS28, RNA in situ) PMID:15226823; (TS27, RNA in situ) PMID:15226823; 1 more
- Wnt3a: (TS28, RNA in situ) PMID:15226823; (TS27, RNA in situ) PMID:15226823
- Wnt7a: (TS28, RNA in situ) PMID:15226823; (TS27, RNA in situ) PMID:15226823
- Xab2: (TS28, RNA in situ) PMID:15226823; (TS27, RNA in situ) PMID:15226823
- Xist: (TS27, RNA in situ) PMID:15226823; (TS28, RNA in situ) PMID:15226823; 1 more
- Ybx1 (Y box protein 1): (TS27, RNA in situ) PMID:15226823; (TS28, RNA in situ) PMID:15226823; 1 more
- Ybx3: (TS28, RNA in situ) PMID:15226823; (TS26, RNA in situ) PMID:15226823; 1 more
- Yipf4: (TS28, RNA in situ) PMID:15226823; (TS26, RNA in situ) PMID:15226823; 1 more
- Ypel5 (yippee like 5): (TS27, RNA in situ) PMID:15226823; (TS26, RNA in situ) PMID:15226823; 1 more
- Ywhab: (TS27, RNA in situ) PMID:15226823; (TS28, RNA in situ) PMID:15226823
- Zbed4: (TS28, immunohistochemistry) PMID:21850176
- Zc3h4: (TS28, RNA in situ) PMID:15226823
- Zdhhc2: (TS28, RNA in situ) PMID:15226823; (TS27, RNA in situ) PMID:15226823; 1 more
- Zfand5: (TS26, RNA in situ) PMID:15226823; (TS27, RNA in situ) PMID:15226823; 1 more
- Zfhx4: (TS27, RNA in situ) PMID:15226823; (TS28, RNA in situ) PMID:15226823; 1 more
- Zfp184: (TS28, RNA in situ) PMID:15226823; (TS27, RNA in situ) PMID:15226823; 1 more
- Zfp207: (TS28, RNA in situ) PMID:15226823
- Zfp219: (TS26, RNA in situ) PMID:15226823; (TS27, RNA in situ) PMID:15226823; 1 more
- Zfp24: (TS27, RNA in situ) PMID:15226823; (TS26, RNA in situ) PMID:15226823
- Zfp266: (TS27, RNA in situ) PMID:15226823; (TS28, RNA in situ) PMID:15226823; 1 more
- Zfp385a: (TS28, RNA in situ) PMID:15226823; (TS27, RNA in situ) PMID:15226823
- Zfp385b (zinc finger protein 385B): (TS27, RNA in situ) PMID:15226823; (TS26, RNA in situ) PMID:15226823; 1 more
- Zfp386: (TS28, RNA in situ) PMID:15226823; (TS27, RNA in situ) PMID:15226823; 1 more
- Zfp41 (zinc finger protein 41): (TS27, RNA in situ) PMID:15226823; (TS28, RNA in situ) PMID:15226823; 1 more
- Zfp57: (TS27, RNA in situ) PMID:15226823; (TS28, RNA in situ) PMID:15226823
- Zfp593 (zinc finger protein 593): (TS28, RNA in situ) PMID:15226823; (TS27, RNA in situ) PMID:15226823
- Zfp593os: (TS26, RNA in situ) PMID:15226823; (TS28, RNA in situ) PMID:15226823; 1 more
- Zfp622: (TS28, RNA in situ) PMID:15226823; (TS26, RNA in situ) PMID:15226823; 1 more
- Zfp623: (TS27, RNA in situ) PMID:15226823; (TS28, RNA in situ) PMID:15226823
- Zfp629: (TS26, RNA in situ) PMID:15226823; (TS27, RNA in situ) PMID:15226823; 1 more
- Zfp639: (TS26, RNA in situ) PMID:15226823; (TS27, RNA in situ) PMID:15226823; 1 more
- Zfp688: (TS27, RNA in situ) PMID:15226823; (TS28, RNA in situ) PMID:15226823; 1 more
- Zfp704: (TS28, RNA in situ) PMID:15226823; (TS27, RNA in situ) PMID:15226823
- Zfp768 (zinc finger protein 768): (TS28, RNA in situ) PMID:15226823; (TS27, RNA in situ) PMID:15226823; 1 more
- Zfp821: (TS27, RNA in situ) PMID:15226823; (TS28, RNA in situ) PMID:15226823
- Zfp87: (TS28, RNA in situ) PMID:15226823; (TS26, RNA in situ) PMID:15226823; 1 more
- Zfpl1: (TS28, RNA in situ) PMID:31609468; (TS27, RNA in situ) PMID:31609468; 1 more
- Zfyve26: (TS28, RNA in situ) PMID:15226823
- Zic2: (TS27, RNA in situ) PMID:19449303
- Zkscan3: (TS27, RNA in situ) PMID:15226823; (TS26, RNA in situ) PMID:15226823; 1 more
- Zmat4: (TS28, RNA in situ) PMID:15226823; (TS27, RNA in situ) PMID:15226823
- Zmym4: (TS26, RNA in situ) PMID:15226823; (TS28, RNA in situ) PMID:15226823; 1 more
- Znrf1 (zinc and ring finger 1): (TS28, RNA in situ) PMID:15226823
- Zranb1: (TS27, RNA in situ) PMID:15226823; (TS26, RNA in situ) PMID:15226823; 1 more
- Zswim8: (TS27, RNA in situ) PMID:15226823; (TS28, RNA in situ) PMID:15226823

Structure: retina outer nuclear layer
Identifier: EMAPA:19157
Synonyms: neural retina outer nuclear layer
Parent terms: part of retina nuclear layer
